AUGUAAC
Homo sapiens, miEAA, miRBase Seed family mature

microRNAs (2):
hsa-miR-379-3p hsa-miR-411-3p
